Organism: Homo sapiens
Source: Gene Ontology annotations
Aspect: molecular function
Evidence codes: EXP inferred from experiment; IBA biological aspect of ancestor; IDA direct assay; IEA electronic annotation

Genes annotated directly (2):
- CHAC1: enables, EXP PMID:27913623; IDA PMID:27913623; IEA; IBA
- CHAC2: enables, EXP PMID:27913623; IDA PMID:27913623; IEA; IBA

GO term: glutathione specific gamma-glutamylcyclotransferase activity
Catalysis of the reaction: glutathione = 5-oxoproline + L-cysteinylglycine.
Identifier: GO:0061928
Parent terms: is a amidine-lyase activity
